Organism: Canis lupus familiaris
Source: Gene Ontology annotations
Aspect: molecular function
Evidence codes: IEA electronic annotation; ISS sequence or structural similarity

Genes annotated directly (1):
- CLN5 (CLN5 intracellular trafficking protein): enables, ISS; IEA

GO term: bis(monoacylglycero)phosphate synthase activity
Catalysis of the reaction: 2 3-acyl-sn-glycero-1-phospho-(1'-sn-glycerol) = 3-acyl-sn-glycero-1-phospho-(3'-acyl-1'-sn-glycerol) + sn-glycero-1-phospho-(1'-sn-glycerol).
Identifier: GO:0160121
Parent terms: is a acyltransferase activity, transferring groups other than amino-acyl groups
